# epithelial cell maturation

Organism: Macaca mulatta
Source: Gene Ontology annotations
Aspect: biological process
Evidence codes: IEA electronic annotation

The developmental process, independent of morphogenetic (shape) change, that is required for an epithelial cell to attain its fully functional state. An epithelial cell is a cell usually found in a two-dimensional sheet with a free surface.

Genes annotated directly (2):
- SIX3 (SIX homeobox 3): involved in, IEA
- TMEM79 (transmembrane protein 79): involved in, IEA

Further genes annotated to more specific terms (1):
RFX3

Identifier: GO:0002070
Parent terms: is a cell maturation; part of epithelial cell development
Child terms with annotated genes: type B pancreatic cell maturation (1)
